Pathway: Doxorubicin Metabolism Pathway
Species: Rattus norvegicus
Database: SMPDB, Enrichment Map gene sets
Identifier: SMP0000650
Note: members projected from human orthologs

Genes (15):
Abcb1a, Abcc1, Abcg2, Akr1a1, Akr1c3, Cbr1, Cbr3, Ndufs2, Ndufs3, Ndufs7, Nos3, Nqo1, Por, Ralbp1, Xdh
